Disease: autosomal recessive congenital ichthyosis 9
Species: Mus musculus
Database: Alliance of Genome Resources disease annotations
Description: An autosomal recessive congenital ichthyosis characterized by fine erythrodermic scales, palmoplantar hyperlinearity, thick orthohyperkeratosis, hypergranulosis, moderate acanthosis and mild alopecia that has material basis in homozygous mutation in the CERS3 gene on chromosome 15q26.
Identifier: DOID:0060718
Synonyms: ARCI9
Parent terms: is a autosomal recessive congenital ichthyosis
Evidence codes: IEA electronic annotation

Associated genes (1):
- Cers3 (ceramide synthase 3): implicated via orthology, IEA based on CERS3 (Hsa)
